combined immunodeficiency due to OX40 deficiency
Homo sapiens, GenCC gene-disease validity submissions

Identifier: MONDO:0014268

Genes (1):
- TNFRSF4 (TNF receptor superfamily member 4): limited (autosomal recessive, Ambry Genetics); limited (autosomal recessive, ClinGen) PMID:8228223 PMID:10975814; limited (unknown, Labcorp Genetics (formerly Invitae)) PMID:23897980; supportive (autosomal recessive, Orphanet) PMID:23897980; 1 more
